Relations of Homo sapiens COCH in curated interaction databases, through Pathway Commons

COCH interacts with ANPEP (BioGRID) [PMID 34709727]; BAG1 (BioGRID) [PMID 34428256]; BAGE2 (BioGRID) [PMID 33961781]; C1QTNF7 (BioGRID) [PMID 33961781]; C1orf54 (BioGRID) [PMID 33961781]; CARS2 (BioGRID) [PMID 33961781]; CCL3 (BioGRID) [PMID 33961781]; CD160 (BioGRID) [PMID 33961781]; CDH23 (BioGRID) [PMID 33961781]; CEACAM8 (BioGRID) [PMID 33961781]; CLEC16A (BioGRID) [PMID 36538041]; CLK1 (BioGRID) [PMID 26167880]; COL1A1 (IntAct) [PMID 19013156]; COL2A1 (IntAct) [PMID 19013156]; COL4A1 (IntAct) [PMID 19013156]; DEFA1 (IntAct/BioGRID) [PMID 28514442, 33961781]; DEFA1B (IntAct/BioGRID) [PMID 28514442, 33961781]; DNAJC25 (BioGRID) [PMID 33957083]; DPP4 (BioGRID) [PMID 34709727]; EGFR (BioGRID) [PMID 35384245]; FBXO2 (BioGRID) [PMID 33961781]; FBXO6 (BioGRID) [PMID 22268729]; HPN (BioGRID) [PMID 33961781]; HSPA5 (BioGRID) [PMID 33961781]; IDS (IntAct/BioGRID) [PMID 26186194, 28514442, 33961781].
COCH interacts with INSL5 (IntAct/BioGRID) [PMID 28514442, 33961781]; INSR (IntAct/BioGRID) [PMID 35384245]; LCN6 (BioGRID) [PMID 33961781]; MMP19 (BioGRID) [PMID 33961781]; NTRK3 (IntAct/BioGRID) [PMID 35384245]; OS9 (IntAct/BioGRID) [PMID 28514442, 33961781]; PDGFRA (BioGRID) [PMID 33961781]; PTCH1 (IntAct/BioGRID) [PMID 26186194, 28514442, 33961781]; SCARA3 (IntAct/BioGRID) [PMID 26186194, 28514442, 33961781]; SCGB2A2 (BioGRID) [PMID 33961781]; SEC61B (BioGRID) [PMID 34079125]; SERPINA6 (IntAct/BioGRID) [PMID 26186194, 28514442, 33961781]; SIAE (IntAct/BioGRID) [PMID 26186194, 28514442]; ST14 (BioGRID) [PMID 33961781]; TGOLN2 (BioGRID) [PMID 35696571]; TMEM25 (IntAct/BioGRID) [PMID 26186194, 28514442, 33961781]; TMPRSS13 (BioGRID) [PMID 33961781]; TMPRSS2 (BioGRID) [PMID 34709727]; TMPRSS4 (BioGRID) [PMID 34709727]; TNIP1 (IntAct/BioGRID) [PMID 30561431]; TRAC (IntAct/BioGRID) [PMID 26186194, 28514442, 33961781]; TRIM25 (BioGRID) [PMID 29117863]; TYRO3 (IntAct/BioGRID) [PMID 35384245]; VIT (IntAct/BioGRID) [PMID 28514442, 33961781]; WFS1 (IntAct) [PMID 32814053].